Organism: Homo sapiens
Source: Harmonizome dataset DISEASES Text-mining Gene-Disease Association Evidence Scores
Set type: disease
Association: gene-disease associations from automated text-mining of biomedical literature
Measurement: association by text-mining

Genes (8):
KIF5B, PIK3CA, EGFR, ALK, BIRC5, RET, NRAS, KRAS

Gene list: adenosquamous cell lung carcinoma
